Organism: Mus musculus
Source: miEAA, GO Annotations indirect mature

microRNAs (5):
mmu-miR-224-5p, mmu-miR-340-5p, mmu-miR-181a-5p, mmu-miR-15a-5p, mmu-miR-24-3p

microRNA set: long-chain fatty-acyl-CoA biosynthetic process (GO:0035338)
